Transcription factor: atfs-1 (Stress activated transcription factor atfs-1)
Organism: Caenorhabditis elegans
Source: TFLink, small- and large-scale evidence

Targets (6):
- atfs-1 (Stress activated transcription factor atfs-1)
- cyc-2.1 (Cytochrome c 2.1)
- rpl-15 (Large ribosomal subunit protein eL15)
- sacm-1L (Phosphatidylinositol-3-phosphatase SAC1)
- stl-1 (Stomatin-like protein stl-1)
- tctn-1 (Tectonic domain-containing protein)
